Nevus
Homo sapiens, Human Phenotype Ontology gene annotations

A nevus is a type of hamartoma that is a circumscribed stable malformation of the skin.

Identifier: HP:0003764
Synonyms: Mole; Naevus
Parent terms: is a Localized skin lesion
Child terms with annotated genes: Melanocytic nevus (58); Nevus flammeus (54); Numerous nevi (13); Atypical nevus (3); Atypical nevi in non-sun exposed areas (5); Epidermal nevus (12); Nevus spilus (3); Nevus psiloliparus (1); Blue nevus (11); Connective tissue nevi (8)

Genes with this phenotype in their diseases (51):
- CDKN2B (cyclin dependent kinase inhibitor 2B): Familial melanoma (ORPHA:618, very frequent)
- PTEN (phosphatase and tensin homolog): Bannayan-Riley-Ruvalcaba syndrome (ORPHA:109, very frequent)
- MSL3 (MSL complex subunit 3): Basilicata-Akhtar syndrome (OMIM:301032, 2/16)
- HDAC8 (histone deacetylase 8): Cornelia de Lange syndrome 5 (OMIM:300882)
- SPTBN1 (spectrin beta, non-erythrocytic 1): developmental delay, impaired speech, and behavioral abnormalities (OMIM:619475, 1/29)
- LEMD3 (LEM domain containing 3): Buschke-Ollendorff syndrome (OMIM:166700, 1/1)
- KRAS (KRas proto-oncogene, GTPase): linear nevus sebaceous syndrome (OMIM:163200)
- TERF2IP (TERF2 interacting protein): Familial melanoma (ORPHA:618, very frequent)
- LZTR1 (leucine zipper like post translational regulator 1): Noonan syndrome 2 (OMIM:605275, 2/7)
- SPINK5 (serine peptidase inhibitor Kazal type 5): Netherton syndrome (OMIM:256500, 1/1)
- PPP2R5C (protein phosphatase 2 regulatory subunit B'gamma): Houge-Janssens syndrome 4 (OMIM:621185, 1/23)
- H1-4 (H1.4 linker histone, cluster member): Rahman syndrome (OMIM:617537, 1/5)
- PIK3CA (phosphatidylinositol-4,5-bisphosphate 3-kinase catalytic subunit alpha): Hemihyperplasia-multiple lipomatosis syndrome (ORPHA:276280, occasional)
- CDH11 (cadherin 11): Elsahy-Waters syndrome (OMIM:211380, 1/2)
- MGMT (O-6-methylguanine-DNA methyltransferase): Familial melanoma (ORPHA:618, very frequent)
- SOX5 (SRY-box transcription factor 5): Large/giant congenital melanocytic nevus (ORPHA:626, very frequent)
- TERT (telomerase reverse transcriptase): Familial melanoma (ORPHA:618, very frequent)
- ACTB (actin beta): Becker Nevus Syndrome (OMIM:604919)
- DUT (deoxyuridine triphosphatase): bone marrow failure and diabetes mellitus syndrome (OMIM:620044, 2/4)
- SUFU (SUFU negative regulator of hedgehog signaling): basal cell nevus syndrome 2 (OMIM:620343, 1/2)
- TP63 (tumor protein p63): EEC syndrome (ORPHA:1896, occasional)
- POT1 (protection of telomeres 1): Familial melanoma (ORPHA:618, very frequent)
- RAF1 (Raf-1 proto-oncogene, serine/threonine kinase): Noonan syndrome 5 (OMIM:611553, 8/23); Large/giant congenital melanocytic nevus (ORPHA:626, very frequent)
- POLR1A (RNA polymerase I subunit A): acrofacial dysostosis Cincinnati type (OMIM:616462, 1/1)
- PRKAR1A (protein kinase cAMP-dependent type I regulatory subunit alpha): Carney complex, type 1 (OMIM:160980)
- SLC45A2 (solute carrier family 45 member 2): Oculocutaneous albinism type 4 (ORPHA:79435, very rare)
- MYH3 (myosin heavy chain 3): Autosomal recessive multiple pterygium syndrome (ORPHA:2990, occasional)
- BRAF (B-Raf proto-oncogene, serine/threonine kinase): Large/giant congenital melanocytic nevus (ORPHA:626, very frequent)
- CDC42 (cell division cycle 42): Takenouchi-Kosaki syndrome (ORPHA:487796, occasional); Takenouchi-Kosaki syndrome (OMIM:616737)
- AKT1 (AKT serine/threonine kinase 1): Proteus syndrome (OMIM:176920)
- COL7A1 (collagen type VII alpha 1 chain): Autosomal recessive generalized dystrophic epidermolysis bullosa, intermediate form (ORPHA:89842, occasional)
- ALK (ALK receptor tyrosine kinase): Large/giant congenital melanocytic nevus (ORPHA:626, very frequent)
- BAP1 (BRCA1 associated deubiquitinase 1): Familial melanoma (ORPHA:618, very frequent)
- KRT14 (keratin 14): Autosomal recessive generalized epidermolysis bullosa simplex (ORPHA:89838, occasional)
- NRAS (NRAS proto-oncogene, GTPase): Large/giant congenital melanocytic nevus (ORPHA:626, very frequent); linear nevus sebaceous syndrome (OMIM:163200)
- MC1R (melanocortin 1 receptor): Familial melanoma (ORPHA:618, very frequent)
- MAD1L1 (mitotic arrest deficient 1 like 1): mosaic variegated aneuploidy syndrome 7 with inflammation and tumor predisposition (OMIM:620189, 1/1)
- ZEB2 (zinc finger E-box binding homeobox 2): Large/giant congenital melanocytic nevus (ORPHA:626, very frequent)
- H4C5 (H4 clustered histone 5): Tessadori-Van Haaften neurodevelopmental syndrome 3 (OMIM:619950, 1/17)
- ACD (ACD shelterin complex subunit and telomerase recruitment factor): Familial melanoma (ORPHA:618, very frequent)
- CHRNG (cholinergic receptor nicotinic gamma subunit): Autosomal recessive multiple pterygium syndrome (ORPHA:2990, occasional)
- ALX4 (ALX homeobox 4): frontonasal dysplasia with alopecia and genital anomaly (OMIM:613451, 1/2)
- CDKN2A (cyclin dependent kinase inhibitor 2A): Familial melanoma (ORPHA:618, very frequent)
- HRAS (HRas proto-oncogene, GTPase): linear nevus sebaceous syndrome (OMIM:163200); Costello syndrome (OMIM:218040)
- MITF (melanocyte inducing transcription factor): Familial melanoma (ORPHA:618, very frequent)
- RAD51 (RAD51 recombinase): Fanconi anemia complementation group R (OMIM:617244, 1/1)
- HEATR3 (HEAT repeat containing 3): Diamond-Blackfan anemia 21 (OMIM:620072, 2/6)
- NSDHL (NAD(P) dependent 3-beta-hydroxysteroid dehydrogenase NSDHL): CHILD syndrome (OMIM:308050, 1/2)
- CDK4 (cyclin dependent kinase 4): Familial melanoma (ORPHA:618, very frequent)
- KRT5 (keratin 5): Autosomal recessive generalized epidermolysis bullosa simplex (ORPHA:89838, occasional)
- CYP26C1 (cytochrome P450 family 26 subfamily C member 1): Focal facial dermal dysplasia type IV (ORPHA:398189, frequent)

Further genes annotated to more specific terms (112):
ARL6IP6 ASXL1 ASXL2 BAZ1B BLOC1S5 BUD23 CAMK2A CBL CDH3 CDK10 CDK13 CDKN1C CHRNA7 CLIP2 DDB2 DIS3L2 DNAJC30 DVL1 DVL3 EDEM3 EED EIF4H ELN ERCC2 ERCC3
ERCC4 ERCC5 EZH2 FBN1 FGFR1 FGFR2 FGFR3 FKBP10 FKBP6 FLCN FOCAD FRA10AC1 FZD2 GeneID:105259599 GNA11 GNAQ GTF2I GTF2IRD1 GTF2IRD2 H19 HEPACAM HEXB HPS1 IFNG IFT140
IGF2 KCNQ1 KCNQ1OT1 LBR LIMK1 MAP2K1 MAP2K2 MED25 METTL27 MRAS NCF1 NEK9 NFIX NXN OCA2 PCGF2 PDE11A PDE4D PIGH PLP1 PRDM10 PTCH1 PTCH2 PTPN11 PUF60
PUS3 RASA2 RBM28 RBM8A RFC2 RIT1 ROR2 RRAS RRAS2 SETBP1 SLC25A24 SLC26A2 SMC3 SMO SOS1 SOS2 SPRED2 SPTSSA STK11 STX1A SUZ12 TAF4 TASP1 TBL2 TGFB3
TMEM270 TNFRSF11A TNFRSF11B TRIM37 TSC1 TSC2 TYR TYRP1 VPS37D WNT5A XPA XPC
